GO term: acetylcholine receptor activator activity
Species: Bos taurus
Database: Gene Ontology annotations
Description: Interacting (directly or indirectly) with acetylcholine receptors such that the proportion of receptors in the active form is increased.
Identifier: GO:0030549
Parent terms: is a signaling receptor activator activity; is a acetylcholine receptor regulator activity
Aspect: molecular function
Evidence codes: IEA electronic annotation; ISS sequence or structural similarity

Genes annotated directly (1):
- CDK5 (cyclin dependent kinase 5): enables, IEA; ISS
